Gene list: Increased Circulating Interleukin-17 Level MP:0008614
Species: Mus musculus
Database: Enrichr library MGI Mammalian Phenotype Level 4 2024
Set type: genes associated with a phenotype
Resource: http://www.informatics.jax.org/

Genes (15):
- Adar (adenosine deaminase, RNA-specific)
- Dusp22 (dual specificity phosphatase 22)
- Il10 (interleukin 10)
- Il2 (interleukin 2)
- Il22 (interleukin 22)
- Il23a (interleukin 23, alpha subunit p19)
- Lyn (Lyn proto-oncogene, Src family tyrosine kinase)
- Nckap1l (NCK associated protein 1 like)
- Nfil3 (nuclear factor, interleukin 3, regulated)
- Nfkbia (nuclear factor of kappa light polypeptide gene enhancer in B cells inhibitor, alpha)
- Plcd1 (phospholipase C, delta 1)
- Ptpn6 (protein tyrosine phosphatase, non-receptor type 6)
- Slc33a1 (solute carrier family 33 (acetyl-CoA transporter), member 1)
- Snrnp40 (small nuclear ribonucleoprotein 40 (U5))
- Tnfaip8 (tumor necrosis factor, alpha-induced protein 8)
